BARX2 (BARX homeobox 2)
Homo sapiens, ChEA3 tissue library, lung

Content: genes co-expressed with the factor in samples of this tissue

Co-expressed genes (300):
SOX10, FDCSP, PRR27, PPP1R1B, FOXC1, AQP5, ROPN1B, NPY1R, FAM3D, GLP1R, CREB3L4, VTCN1, CLDN10, OXGR1, KCNN4, SPTSSB, PRLR, OR7E156P, CLPSL1, ROPN1, EPHB3, PRELID3BP4, CALML5, KRTAP21-1, RP11-276H19.4,
TDRD5, OTX1, HOXC12, TTYH1, SOX8, MELTF, SLC5A8, ERBB3, CD24, GRHL1, DDR1, PPP1R1A, KRT23, SLC4A11, LMO4, SFRP1, UBN1, EHF, PADI2, DSP, BNIP3P33, KRT33A, ELF5, GLYR1, RGL2,
PROM1, DTNB, KCNS1, NDRG2, ODAM, ATP6V0A4, DSC2, OR7E140P, C6orf141, ALDH9A1, GABRR1, IL17RC, VSIG10L, CD164, ELAPOR1, NET1, OR7E149P, PAIP1, CRACR2B, CES5AP1, GSTA3, AP000344.4, HOXC13, SLC12A2, SLC14A1,
ALDH3B2, CHRM3, EPCAM, TMEM123, SPDEF, ZPLD1, PHB1P4, OR7E110P, OR2B8, PALMD, CRISPLD1, NECTIN4, BASP1P1, PPM1L, FAIM2, NMRAL1, NPY5R, MIA, AP000350.8, TLX1, SLC5A1, HEBP2, RP11-666A20.3, IL17RD, PERP,
CEACAM1, PLEKHB1, DZIP1, EHMT2, HIP1R, CSN2, CLSTN1, IL17RE, ATF6B, LHFPL1, ITGA6, SERTAD4, RASGEF1C, SOX13, ATL2, ZNF679, ARFGAP3, GDPD5, VANGL2, MANSC1, OR7E115P, OR7E155P, CILK1, ATP1A1, PRSS8,
GNAS, MTMR12, PIAS3, S100A1, COL9A3, AMOT, TRAF4, VPS52, GMDS, ROGDI, PABPC1L2B, SELENOV, PABPC1, PPL, CHRM1, RXRB, HOXC11, RP11-640I15.2, SYT7, SIRAL2, ZIC4, EIF2A, BAG6, DDAH2, DNAJA3,
RTN4RL1, GALNT13, QPCT, CT83, ZIC1, S100B, FZD7, OGFRL1, ETV6, MBOAT1, RP11-574M7.2, GJB6, ST3GAL4, PACSIN1, BEND7, MIA-RAB4B, KCNK5, PTH2R, CMTR1, RP11-459D22.1, KRTAP5-10, KRT6B, SH3BP4, CAMSAP3, TNK1,
PTK7, PPY2P, COMMD2, OR7E136P, RP11-674E16.1, PDCD4, RASAL1, CLDN8, AC254560.1, SLC26A2, SERP1, HMGB3P24, RPS29P2, SMTNL2, TOMM20, MAPK13, ZKSCAN1, RP11-439I14.1, CCDC160, EPHB4, MNMIP1, ATAT1, ALDH5A1, CCHCR1, GPRC5B,
SVOPL, SMAP1, KRTCAP3, RPS10, MTCH1, EPHA7, REPS1, RBBP8NL, BRPF3, DSCR8, TRIL, OBSL1, PATZ1, SLC39A7, ZBTB12, TMEM132A, AUTS2, SMARCD2, PRR36, TEAD3, ELOCP28, GNG7, MSH5-SAPCD1, PLXNB3, RP11-295D4.7,
PDE9A, KB-1269D1.8, PRKD3, SLC4A3, TMTC4, TMPRSS5, AC072052.7, TMEM8B, PLPP2, C6orf15, SUMO3, ARHGEF37, CPAMD8, OR5G3, LRATD2, SGSM3, JUP, B3GNT3, AJAP1, CHD3, FLOT1, SHMT1, ST8SIA2, ANKRD18EP, NELFE,
WWP2, AZGP1P1, MPZL1, SEZ6L2, SPACA4, VGLL1, ILRUN, EFHD1, AIF1L, LHFPL7, DEPTOR, FBXO27, VSTM5, KLHDC3, AC024937.6, CCDC120, APH1A, OR13E1P, PKP2, RAB3D, BICDL2, CRYBB3, CYP2J2, MAGEF1, ITGA9,
HRCT1, CARMIL1, RPL12P25, DHTKD1, GMPS, WNK2, ESRP1, NAGPA, MLLT10P1, SS18L1, TMC4, RANBP9, MISO1, C6orf89, LSR, RP1-152L7.5, ALG1, PSME4, SLC60A1, RP11-347H15.2, ELMO3, CITED4, SLC6A2, MIMS2, AC019185.2
